acetylcholine signaling pathway via muscarinic acetylcholine receptor
Rattus norvegicus, Rat Genome Database Pathway Ontology annotations

Acetylcholine signaling via the metabotropic muscarinic receptors exerts important roles in the central and peripheral nervous system, the autonomic nervous system and also in non-neuronal cells. The five G protein-coupled receptors can be classified according to the G proteins they engage. Receptors M1, M3 and M5 predominantly couple to Galphaq whereas receptors M2 and M4 predominantly couple to Galphai-mediated pathways. The signaling effects can be either excitatory or inhibitory.

Identifier: PW:0000843
Parent terms: is a acetylcholine signaling pathway
Child terms with annotated genes: acetylcholine signaling pathway via muscarinic acetylcholine receptors engaging G alphaq protein family (6); acetylcholine signaling pathway via muscarinic acetylcholine receptors engaging G alphai protein family (4)
Evidence codes: ISO sequence orthology

Genes annotated directly (9):
- Grk5 (G protein-coupled receptor kinase 5): ISO PMID:19478075
- Slc5a7 (solute carrier family 5 member 7): ISO PMID:23677775
- Grk2 (G protein-coupled receptor kinase 2): ISO PMID:23759942
- Slc18a3 (solute carrier family 18 member A3): ISO PMID:23677775
- Rgs6 (regulator of G-protein signaling 6): ISO PMID:22685433
- Ache (acetylcholinesterase): ISO PMID:17786266
- Chat (choline O-acetyltransferase): ISO PMID:23677775
- Rgs2 (regulator of G-protein signaling 2): ISO PMID:22685433
- Rgs4 (regulator of G-protein signaling 4): ISO PMID:22685433

Further genes annotated to more specific terms (10):
- Chrm1 (cholinergic receptor, muscarinic 1)
- Chrm2 (cholinergic receptor, muscarinic 2)
- Chrm3 (cholinergic receptor, muscarinic 3)
- Chrm4 (cholinergic receptor, muscarinic 4)
- Chrm5 (cholinergic receptor, muscarinic 5)
- Gna11 (G protein subunit alpha 11)
- Gna14 (G protein subunit alpha 14)
- Gnai1 (G protein subunit alpha i1)
- Gnai2 (G protein subunit alpha i2)
- Gnaq (G protein subunit alpha q)
